Transcription factor: MSC (musculin)
Species: Homo sapiens
Database: ChEA3 tissue library, upper GI
Content: genes co-expressed with the factor in samples of this tissue

Co-expressed genes (300):
KCNT2, RAB13, RPL21P116, TMEM176B, NR2F2, KLHDC1, SPON2, SH3BP5, DCN, TBC1D22B, COL9A1, GTSE1, RPSAP18, NANOGNBP3, EMP3, FEZF1, GFRA2, NDUFAF4, CCT4P2, CTA-253N17.1, PLEKHA4, EFNA5, RP11-119F7.3, MAP7D3, VPS50,
RPL31P57, ERLEC1, RPLP2, RPS12, RPL9P25, RFC4, RARRES2, PTN, MTRF1LP1, CEP63, ARFGAP3, RP11-348H3.2, GPC3, CHCHD2P3, CENPE, GPC6, NUSAP1, YAE1, DNM1, LUC7L, TTC31, COA8, HSPE1P4, TUBBP9, RP11-3K24.1,
WDR64, SYT15, LSM3, MEA1, FAM171B, SEC14L5, FBLN7, BORCS7, HMGB1P35, NDUFA11, DEK, AC090286.2, PRCC, LMO4, RP1-140K8.2, SNAI2, UPF3A, PIGL, RP11-34P1.2, FFAR1, RBMX2, RP11-356O24.1, RWDD1, SLC25A35, MTND1P15,
SPOP, ZNF20, P4HA1, RP11-1029F8.1, HMGB1P24, ADAMTSL1, GNG5, SGCE, LARP7, RSPO2, BDNF, MMP23B, QPRT, CENPW, OR8B1P, RPL5P7, RP11-366M4.17, BEX3, RAB4B, ZNF709, RGPD4, MFAP4, CEP85, C1orf35, ZNRF2P2,
LTBP4, TMA7, ZNF385D, RP11-446P9.1, CENPF, NLGN4X, CDH11, RSPO3, GPAM, ZFHX4, RP11-15B17.2, TPTE2P1, RPL10, DACH2, STMP1, CCS, HGF, RAB34, APOM, RP1-95L4.4, RP1-152L7.8, PDGFRB, PMF1, SCRT2, GGH,
NDUFS5, EMILIN1, MAT2B, MTCYBP4, CNOT7P2, RP11-571F15.2, ZNF22, RAB24, MZT2A, RPL21P112, RPL12P37, CSAD, AC111200.2, SUZ12, CATSPER3, CPQ, TIMP1, SUCLA2P1, SMIM45, NPM1P18, THY1, SHISA3, MCOLN2, GLRX2, PHAX,
SLIT2, GLT8D2, KCNA5, RP11-927P21.5, EEF1AKMT3, PRKRIP1, FKBP7, SNX6, TCF21, ISL2, AAMDC, NOP56P3, ANKRD31, TFPI2, CDCA3, TMEM119, HNRNPA3P11, RPL12P1, PTPRD, C1R, WDR41, DGUOK, PEG10, RPS16, SPATS2L,
TM6SF1, UBE2J2, TYMS, AC027612.6, RDX, MPV17, RNF7, KIF20B, RP4-673D20.6, WDR73, RP11-686D22.7, ORMDL2, ZMAT4, RP11-401L13.4, KCNMB2, CSNK1G3, RP11-763B22.11, TRBC2, FMR1, ISL1, LGALS1, HNRNPA1P6, OST4, ZNF567, RPLP1,
RPL35, CUL7, MISO1, PARP4P2, RP11-597G23.1, FMNL3, TCN2, ZFP1, POMGNT2, IGFL4, FBXL7, MRPS31, ST8SIA4, CDK1, YARS2, RP11-566K19.8, ROBO2, HJURP, DNLZ, SLITRK6, SPATS2, SPDL1, H3-3B, RPSAP49, SEC22A,
CLEC11A, MTND2P32, CHIT1, GPR63, UBB, ZNF615, CWC25, PRSS40A, RP11-228G3.1, ITGB3BP, RHOBTB3, NDN, THRSP, DBF4, RUNX1T1, RTF1, RPS14, AC136616.1, POLR1F, RP11-315D16.2, CDKN3, GULP1, RPL36, C1QTNF3, SHPK,
PLSCR1, EIF3F, C8orf34, EFS, TTF1, HIRIP3, TIMM10, ATP5MG, KIF18A, EIF1B, PID1, HOXA5, IARS2P1, GAMT, NTS, HNRNPA1, IFT122, NAA38, COQ5, HMGB2, EVC2, COA6, MDK, RPS23, RP5-882O7.1,
AMD1P3, TGFBI, ESCO2, ZNF492, RSRC1, TMEM14C, TMEM237, NENF, HIGD2A, GLO1, WNT5A, AKR7A2, RHOC, RYBP, AC241377.1, AMOT, HSD17B14, IRS4, RP11-187C18.3, MED6, GAL3ST4, EFCAB7, ZNG1F, HTRA3, P3H4
